SRRD
Homo sapiens, miEAA, miRTarBase mature

microRNAs (60):
hsa-miR-1273h-5p, hsa-miR-142-3p, hsa-miR-149-3p, hsa-miR-15a-3p, hsa-miR-1827, hsa-miR-1910-3p, hsa-miR-24-3p, hsa-miR-2467-3p, hsa-miR-28-3p, hsa-miR-298, hsa-miR-29b-1-5p, hsa-miR-302a-5p, hsa-miR-30b-3p, hsa-miR-3135a, hsa-miR-3174, hsa-miR-3192-5p, hsa-miR-3612, hsa-miR-3622a-5p, hsa-miR-3689a-3p, hsa-miR-3689b-3p, hsa-miR-3689c, hsa-miR-377-5p, hsa-miR-3929, hsa-miR-409-5p, hsa-miR-4257,
hsa-miR-4269, hsa-miR-4284, hsa-miR-4478, hsa-miR-4537, hsa-miR-4645-5p, hsa-miR-4649-3p, hsa-miR-4661-5p, hsa-miR-4673, hsa-miR-4676-5p, hsa-miR-4717-5p, hsa-miR-4728-5p, hsa-miR-4755-3p, hsa-miR-490-3p, hsa-miR-500a-5p, hsa-miR-5186, hsa-miR-564, hsa-miR-5704, hsa-miR-575, hsa-miR-6073, hsa-miR-6086, hsa-miR-650, hsa-miR-6511a-5p, hsa-miR-665, hsa-miR-6715b-5p, hsa-miR-6779-5p,
hsa-miR-6780a-5p, hsa-miR-6785-5p, hsa-miR-6799-5p, hsa-miR-6858-3p, hsa-miR-6883-5p, hsa-miR-7106-5p, hsa-miR-7160-5p, hsa-miR-7851-3p, hsa-miR-873-5p, hsa-miR-921
